Organism: Homo sapiens
Source: ChEA3 tissue library, all tissues
Content: genes co-expressed with the factor in samples of this tissue

Co-expressed genes (300):
UNC79 KCNH7 PTBP2 SOX5 MARCHF6 ETNK1 SOX4 NBEA SOX11 KIDINS220 AKAP9 FAM117B RSPRY1 XPR1 CNTNAP2 TTC3 CCDC186 MAP1B LRRTM4 RP11-517P14.7 ZNF37A VIP NFIA DPYSL2 ZNF484
ANKRD10 RP4-635E18.9 RO60 PDS5B BRWD1 CXADR BCL11A ZNF451 GOLGA2P5 MYT1L TP53BP1 SCAPER SECISBP2 FNBP1L CCDC144BP CCSER1 ZNF280D RICTOR ZNF292 ADNP SYNE2 MAP2 STMN1 BCL11B SBNO1
ELOVL6 AMER2 MBD5 OPRM1 LCLAT1 CBX5 KLHL28 DCX ZNF714 KANSL1L CEP170 PGAP1 HECW1 NFIB VN1R76P CCDC144CP FRYL NREP NUDT3 ATRX ZNF326 KMT2E ZNF286A UBA6 OGA
AGO3 TMEM33 INO80D TIGD1 TULP4 OR7E7P GRIK2 TRAPPC2 RC3H1 SLC6A15 RP11-392A14.9 ANKRD36C EFR3B ZNF702P ENAH ANKRD36 DYNAP ZNF124 FAM228B MLLT11 TCF4 WSB1 FGD4 RUFY2 AC008072.1
RP11-160N1.11 RP1-138B7.4 SAR1A PCF11 ASB3 APC N4BP2 HAPSTR1 ZDHHC15 ZNF91 INTU TBL1XR1 HERC1 VPS13B ZNF84 MDM4 ZNF286B PGBD2 NTRK3 RSF1 FAM204A RUNX1T1 GSTA4 LIN7C PIAS1
AP002962.1 ARIH1 ZEB2 TUBA1A PLEKHA1 ZNF460 ARID2 CFAP69 RP11-15E1.6 FAM171B RPAP2 PFN1P2 ARSH CSNK1A1 CCNB2P1 N4BP2L2 GRIA3 CLASP2 PSMA6P4 RIMKLB CCDC162P TEX9 LSM3P2 DNAJB14 KLHL24
CCDC169 FOXL2NB THSD7A SF3A3P2 TCF23 GDAP1 PPP1CB RP11-455G16.1 LRRC37A2 WNK3 RP11-113D6.10 ELAVL4 KCNV1 SUGT1 CHORDC1 ZNF543 ZNF570 DCP1A AC007875.2 CTTNBP2 FRK ZNF626 ZNF471 EFCAB3 NKTR
KMT2C ZNF644 THADA LCORL SPDYE9 RP11-33B1.1 CDC42BPA PHIP NHLRC2 ZNF100 TOR1AIP2 OR2T3 ANKRD12 TAOK1 JAKMIP2 RELCH AP000769.1 DCC HMGB1P25 RP11-453N18.1 TUT4 TBCK FGF13 CPLANE1 NEUROD6
TIA1 ZNF557 ATF7IP SMAD2 CADM1 SLC22A25 NOL4L PTPN4 SENP5 AC069257.6 RP11-83M16.4 TAS2R30 RPL30P13 AFF2 PTEN MGA CSRNP3 TMEM256P2 NXNL2 SPAG11A DCLRE1C MORF4L1 UBE3A SETBP1 RP1-76C18.1
LNPK RPL23AP63 FAM76A DDHD1 LRRC19 CDH7 FKBP4P1 DCUN1D4 CEP95 GPHN TUB HELZ AC109815.2 TRA2A PDE6A MAPK8 ST18 SIGLEC8 ADD2 C12orf76 SMARCAD1 USP33 FSIP2 EML1 AL023806.1
RP5-1063M23.3 SPATA31D4 ZNF33A KAT6B TENT2 VEZT B4GALNT2 AKT3 FER CYP3A5 ALG10B PCNX4 PGM2L1 EIF5A2 CPEB4 PCM1 HTN1 AMN1 ZNF93 RP11-1070B7.3 ZFP90 TMEM105 HUNK ZNF14 INSL6
RP11-433O3.1 SCAI SHPRH AKR1B15 HNRNPH1 AC092881.1 CEP350 SPATA6L FABP7P1 CCDC122 TRIM36 NAPG LRIG2 SRSF6 EFCAB5 GAN ZNF195 STX19 RP11-525G12.1 RP11-646I6.3 RUFY3 RP11-203I2.2 TNRC6B REV3L ASXL3

Transcription factor: LCOR (ligand dependent nuclear receptor corepressor)
